Cell type: Immature sertoli cell, Testis
Species: Mus musculus
Database: CellMarker 2.0
Cell Ontology: CL:0000216
Papers: NR5A1 is required for functional maturation of Sertoli cells during postnatal development. Reproduction (Cambridge, England) 2012 (PMID 22419830)
Tissue: Testis
Condition: normal

Marker genes (1):
- Anti-Mullerian hormone: experiment (PMID 22419830)
